GO term: sodium:dicarboxylate symporter activity
Species: Bos taurus
Database: Gene Ontology annotations
Description: Enables the transfer of a solute or solutes from one side of a membrane to the other according to the reaction: dicarboxylate(out) + Na+(out) = dicarboxylate(in) + Na+(in).
Identifier: GO:0017153
Parent terms: is a dicarboxylic acid transmembrane transporter activity; is a organic acid:sodium symporter activity
Child terms with annotated genes: glutamate:sodium symporter activity (3)
Aspect: molecular function
Evidence codes: IBA biological aspect of ancestor; IEA electronic annotation

Genes annotated directly (2):
- SLC13A2 (solute carrier family 13 member 2): enables, IEA
- SLC13A5 (solute carrier family 13 member 5): enables, IBA

Further genes annotated to more specific terms (3):
SLC1A1 SLC1A3 SLC1A7
